Organism: Bos taurus
Source: Gene Ontology annotations
Aspect: cellular component
Evidence codes: IEA electronic annotation

Genes annotated directly (3):
- SMAD2: part of, IEA
- SMAD1: part of, IEA
- SMAD3: part of, IEA

GO term: homomeric SMAD protein complex
A protein complex composed of a single type of SMAD family proteins. In the absence of Smad4, phosphorylation of R-SMADs results in their homotrimerization. However, these complexes do not appear to import into the nucleus and are assumed to be transcriptionally inactive.
Identifier: GO:0071142
Parent terms: is a SMAD protein complex; part of cytoplasm
